Disease: Galloway-Mowat syndrome 10
Species: Homo sapiens
Database: GenCC gene-disease validity submissions
Identifier: MONDO:0030476

Genes (1):
- YRDC (yrdC N6-threonylcarbamoyltransferase domain containing): strong (autosomal recessive, Labcorp Genetics (formerly Invitae)) PMID:31481669; strong (autosomal recessive, G2P) PMID:31481669 PMID:34545459; strong (autosomal recessive, PanelApp Australia) PMID:31481669
